microRNA set: CUGUGCU
Species: Homo sapiens
Database: miEAA, miRBase Seed family mature

microRNAs (3):
hsa-miR-6737-3p, hsa-miR-5008-3p, hsa-miR-7157-3p
